Organism: Arabidopsis thaliana
Source: Gene Ontology annotations
Aspect: cellular component
Evidence codes: IPI physical interaction; TAS traceable author statement

Genes annotated directly (2):
- CER10 (3-oxo-5-alpha-steroid 4-dehydrogenase family protein): part of, TAS PMID:15829606
- PAS2 (Protein-tyrosine phosphatase-like, PTPLA): part of, IPI with CER10 PMID:18799749

GO term: fatty acid elongase complex
A tetrameric complex of four different subunits which catalyzes the elongation of a fatty acid chain 2 carbon units at a time in the synthesis of very long chain fatty acids.
Identifier: GO:0009923
Parent terms: is a membrane protein complex; is a endoplasmic reticulum protein-containing complex; is a transferase complex; part of endoplasmic reticulum membrane
